Organism: Homo sapiens
Source: ChEA3 tissue library, prostate
Content: genes co-expressed with the factor in samples of this tissue

Co-expressed genes (300):
ZNF587B, ZNF417, ZNF814, SHPRH, NPIPB4, NOTCH2NLA, ZNF841, SMG1, LRRC37A3, RP11-274B21.1, ZNF493, TVP23C, INO80D, ZNF562, ZNF587, ZNF552, ARL17B, CARINH, ATXN3, SMG1P1, AC092881.1, ZNF808, PHC3, SMG1P7, ZNF33A,
RGPD6, ZNF551, MLYCD, ARID1B, ZNF549, CFLAR, RP11-188C12.2, AC006116.20, ERVW-1, CFAP70, RP11-1023L17.1, RP11-9J18.1, GPATCH2L, ANKRD36, BAZ2B, TET2, TAB3, RGPD5, SPDYE5, ZNF571, SMAD2, RP11-437B10.1, AKR1B15, RP11-124L9.2, BMS1P1,
SBF2, HLA-L, LRP2BP, PAPPA, B4GALNT2, MBD5, NKTR, CCDC125, DIP2C-AS1, N4BP2L2, AMN1, ZNF559-ZNF177, REV3L, MDM4, AP000347.2, KANSL1, LRRTM2, ZNF708, GCC2, ZNF345, TIGD1, UTRN, RP11-347C12.1, GK5, PFN1P2,
CATSPER2, RORA, ZNF280D, SMG1P3, AC009060.1, ZNF875, RP11-226E21.4, TNRC6B, ABCA5, DYNAP, FAM241A, ZNF891, AC073333.1, INTS6, MPV17L, PBOV1, ZNF407, POLR2J3, ALMS1, UBN2, ZNF507, STAG3, SPDYE15, ACOT11, PLEKHA5,
POLR1HASP, CCSER1, TAS2R30, FARP1, ERVK3-1, ZNF277, RBM47, HOOK3, SPATA31G1, SPDYE16, ZNF577, CSPG4P12, MPDZ, NOPCHAP1, SPDYE1, PRSS48, CECR7, ZNF333, RGPD8, GOLGB1, MFSD1P1, POU5F2, REL, FGF13, KMT2A,
ZNF548, EPC1, TSHZ2, TIAM2, ZNF606, BRAF, CFAP44, AGO3, PLA2R1, HLA-DQA1, ZNF160, CPLANE1, ZBTB20, RP11-308D16.2, PMM2, C12orf76, KMT2C, ATF7IP, WTIP, LRCH3, HSPD1P11, CHD2, SLC25A27, ZNF621, EFCAB13,
MYO9A, ACSM2A, AL023806.1, CA5B, RP11-174O3.3, WDR27, DDX17, PRR34, CACNB2, TEX9, THADA, GOLGA4, AC074141.3, BLTP1, ENOSF1, ANKLE1, ZNF154, APOL4, USF3, CYB5R4, UNC80, ZNF528, ZNF224, AAK1, SLC27A5,
ZNF776, AC024560.3, DPY19L3, AL136097.1, LHFPL5, NME9, DTWD1, AHI1, RP11-1264N5.1, AC010240.2, ZNF483, CLASP2, MED28, ABCA9, CC2D2A, ZNF701, ALG11, NEDD4, ZNF445, RP11-10O17.1, ATXN1, ARHGEF38, YLPM1, NBPF9, ZNF440,
SPDYE2, CNKSR3, TPH2, BPTF, ATXN7, ZNF519, ZNF37BP, ELK4, ZNF33B, ZNF37A, ZNF354B, KLRD1, LRRN3, LONP2, TAOK1, SECISBP2, GOLGA2P5, ZNF773, ARIH1, AP000769.1, BIRC6, SLC22A5, CEP43, ZNF233, FSIP2,
HELB, ZNF721, CLN5, ZNF470, CDKL5, LPP, TET1, ZFP14, MRTFB, ZNF141, RP11-33B1.1, RPAP2, EXOSC6, FAM120B, KANSL1L, TTC3, FAM47E, SPDYE10, PIGL, ZNF667, ALG13, USP49, CRYBG3, VMP1, ZNF431,
BRWD1, GTF2IP7, KIAA0825, DMD, AF111168.1, LRRC37B, OLA1P3, ZSCAN30, AC017081.1, AC017081.3, NBEA, LRRK1, ZNF26, OGG1, RUFY3, ZNF529, KYNU, ZNF611, ZNF462, FBXL20, RSKR, RALGAPA1, ATP9B, ATXN2, DPY19L2P2,
ELF2, ZNF264, AC109486.1, SPDYA, KATNAL2, FMN1, ZNF432, AFF1, EFHC1, PPIP5K2, BMS1P22, ATAD2B, TXLNGY, LRRC37A2, ASH1L, AASS, RASGEF1B, ZNF782, PSMG4, NFAT5, ZKSCAN8, ZMAT1, ZNF439, CHD9, ALPK1

Transcription factor: ZNF586 (zinc finger protein 586)
